Gene set: adult colon
Species: Homo sapiens
Database: Enrichr library Tissue Protein Expression from Human Proteome Map
Set type: proteins with high abundance in a cell line or tissue by mass spectrometry
Resource: http://www.humanproteomemap.org/index.php

Genes (301):
OAF OR2AK2 SEC14L5 FIBIN COL11A2 LEFTY2 DISP1 GRM2 NLGN1 BBS2 TMEM59 C14orf119 PCDHB1 CPSF4L SLC48A1 POTED ZBTB18 ALAS2 AMDHD1 DBF4 ATP23 IL17C RND2 EDN3 ARHGEF10
SLC4A10 TBXT TEFM GFRAL NXPE4 FAM157C TMEM200C RSAD1 PCDHGB1 CDX1 CNTNAP3B PDP2 SCN2B HAP1 ZNF302 POLR3K PCDHGB5 ABHD6 HSFY1 FBXW4 ZNF12 B3GALT5 FSCB GPR174 SLC51B
KCND2 SLC17A2 TNFRSF21 ITM2C EFNB2 GPS2 BEST2 THBD PLPPR4 GLB1L CCDC110 TAL1 NGB INPP5E TOPORS RDH5 ARHGEF26 C16orf96 CDX4 LIPF SDHAF2 LEPR IL17B LRATD1 ULBP1
RGMA NBPF14 KLLN SLC37A3 FAAP100 ADGRF2P LYL1 ADCK2 OPRL1 UCK2 UBXN10 EXTL1 CFAP210 ZNF789 LEFTY1 CDX2 LOC100288966 KCNH4 BMPR2 COL9A2 PROB1 ATF6 ZSCAN30 NRBF2 DNAI3
CSF2RB BTC ECT2 CEP126 DDX43 CELSR1 LNX2 PLCXD3 RAB28 BPIFB1 ZRANB1 GRIN2B SH3BP5L CCDC85B CYP2U1 PCDH11Y STAP2 NOXA1 NUDT6 ZBED4 NHLRC3 SCNN1D FAM157A SCARF2 B3GNT3
SOX3 SLC24A3 STARD5 LY6H TRMT44 LOC645177 C22orf15 IL10RA APBB2 RASL10B BCAN TRIM68 SCD5 ANKRD65 DRC11 INPP5J PNCK OR4A15 DSPP SLC39A1 SHC4 NYAP1 NBPF3 CEP70 CES4A
KRTAP11-1 UBALD2 GARIN6 RBP3 RNF19A PGA4 DNAH12 BAIAP3 PCDHGB2 ZBED8L HSFY2 COXFA4L2 FMO5 GPR21 TRPM5 CWH43 CCNDBP1 KCNS3 MSMO1 KAZN ENOX1 CDC45 TRPT1 TIPE1 VIP
GMNC SLC5A4 ELAPOR2 EDARADD TMEM176A ADAM28 INSIG2 GLDN ERN2 FAM227B CHST2 PKD2 KBTBD6 NOXO1 ACHE ADGRF5 PHLDA3 GCNT1 DRC9 LHFPL6 GPM6B NTNG1 NLGN2 ANO1 APOBEC1
ZC4H2 CBFA2T3 KIF16B CMTM4 C3AR1 HINFP MXRA8 CHST5 RNF111 SLC35E3 PRRT2 TMEM259 RBFA ENOX2 HIVEP1 CRB3 CA7 TEX11 FASTKD1 NOTCH4 PTCH1 OLR1 PGA5 TRMT11 FAXC
PCDH11X ZBTB48 OR11G2 TSSK1B CARTPT KCNK3 STK33 TCTA SMPD3 DCAF6 MRAP LOC100287387 TSSK2 ZDBF2 SMIM7 NME8 ARHGEF16 VPREB3 FAM47E TNS4 CXCL14 ZSWIM9 NDNF APLF ESRRG
MAB21L1 GPAT4 NETO1 RSPH14 ASB18 TNFRSF25 FAM13B IRX2-DT KLHL41 CERKL RNF138 CLEC4F PSTK SYCP2L SHOX2 JRK FBXL22 FAM157B TEKT2 MTHFD2 CNTNAP3 SYCE2 BRSK1 C19orf18 FAM47E-STBD1
MYPOP GALNT15 CRB1 GEMIN8 HPSE2 CCNA1 NUDT17 KCTD3 CCDC80 PENK PGA3 SIM2 JAKMIP3 B4GALNT3 VSIG10L CYP39A1 EEF1AKMT1 CRISPLD1 DIPK1B CST9 FAM181A C2orf81 IFT43 SLC67A2 GLIS2
LGI1
